# Lipoma

Organism: Homo sapiens
Source: Harmonizome dataset DISEASES Text-mining Gene-Disease Association Evidence Scores 2025
Set type: disease
Association: gene-disease associations from automated text-mining of biomedical literature
Measurement: association by text-mining

A benign, usually painless, well-circumscribed lipomatous tumor composed of adipose tissue. (Experimental Factor Ontology, EFO_0000759)

Genes (367):
MDM2, HMGA2, CD34, MEN1, CDK4, PLAG1, LHFPL6, LPP, NF1, KIT, CD99L2, PTEN, CD99, CALD1, ANO1, TSPAN31, PECAM1, FUS, EWSR1, TP53, NAB2, SOX10, STAT6, CD68, LHFPL5,
AFP, MRTFB, CDKN2A, SPRED1, SYP, CEACAM5, KRT7, ENO2, TSC2, MTOR, HMGA1, BCL2, PIK3CA, MNX1, AKT1, MYOG, MME, LHFPL3, SMIM10L1, NFIB, CTNNB1, PRL, CHGA, CALB2, GAST,
ESR1, CRP, PGR, PDGFRA, KRT20, INS, YEATS4, NF2, RCBTB2, KLLN, SMARCB1, KRT5, LHFPL2, PRKAR1A, FOXO1, FLCN, PTH, PPARG, POMC, ATP12A, ATP4A, TSC1, BRAF, TLE1, SSX2,
LHFPL1, WT1, CPM, RET, PAX8, PPIAL4C, SSX1, CDKN1B, PIK3CG, BMPR1A, TPRG1, SS18, MYOD1, NCAM1, TFE3, ZSWIM6, PPIAL4E, PIK3CD, UCP1, PIK3CB, SST, IGF1, PDPN, PPIAL4G, ERBB2,
PPY, ALK, PAX3, VANGL1, FRS2, RB1, NRAS, RASA1, AFAP1, ALB, GFAP, PPIAL4A, DHRS12, FH, HOOK2, FGFR1, SDHB, KANSL1L, MSH6, CDC73, SDHD, MUTYH, KRAS, ZYX, PRAMEF13,
JUND, ACR, CCND1, NTRK1, USP6, GCG, TMC2, PTPRC, BRCA1, MYC, ZNF444, NKX2-1, LEP, ZDBF2, KRT19, MSH2, TNFRSF8, MUC4, PRDM10, NBPF12, ATRX, IGF2, BRCA2, STK11, CDKN2C,
CD1B, MLH1, EGFR, CD1A, GOLGA6L9, CD1E, PDGFB, PMS2, CAMTA1, HAS2, PLIN1, HRAS, TCHP, PLIN2, TG, CDX2, MITF, SHH, COL1A1, ITM2B, JUN, MB, PXDN, PXDNL, SSX4B,
SMAD4, GNAS, CELSR1, SSX4, VIP, KRTAP4-9, GNRH1, PDGFRB, CD1C, IL6, GCM2, TGFB1, VGLL3, ARMC5, LZTR1, GPT, KRT8, CD5, MED12, CD1D, CD79A, MAP2K1, VANGL2, F2, TMC1,
CD163, OR4M2, FGF2, AKT3, PRICKLE1, SLC2A1, C6orf118, MYH14, CDH1, CEBPA, ADIPOQ, PAX7, CDK11A, CD4, LIPE, AKT2, PCNA, FABP4, CAPSL, SOS1, PIK3C3, PIK3R2, ATM, PRKACB, GTF2I,
IGF1R, SLC35E3, CYP19A1, CREB3L1, PRKACA, NCOA2, SDHC, MSRB3, NKAIN2, VASP, LMNA, CREB3L2, IFNA17, IFNA2, SOX9, GLI1, GLMN, PTPN11, DNTT, NTRK3, CD8A, CD44, AHDC1, PRKACG, SDHA,
FOXE1, DYTN, ACTB, TNF, FGF23, TMEM127, AR, VGLL2, ALX1, FGF8, CCNB3, KMT2A, HMGB3, PORCN, H3-3B, CR2, GNA11, PIP, SRC, KITLG, NES, COX6C, TMEM242, IFNA16, SUZ12,
IFNA21, IFNA10, IFNA14, IFNA7, GPC3, IFNA6, IFNA8, YAP1, IFNA5, SATB2, APC, IFNA13, GRHL3, IFNA4, CDKN1A, SHOC2, B3GAT1, INSYN2B, FOLH1, CHEK2, SYNGAP1, RAD51B, POLD1, CSNK1A1, GNAQ,
SRF, GAPDH, VIM, BCR, EPCAM, CASR, RAB2A, ELN, ANKRD11, CTAG1B, GH1, MYB, SERGEF, PALB2, TERT, COL6A3, CIB2, MYOCD, WWTR1, RAPH1, HIF1A, CDKN2B, PPARA, FN1, RHEB,
MED22, FKBP1A, FZD6, SDHAF2, TMIE, RETREG2, CD274, CRTC1, BCL6, PDE11A, MAP3K5, CENPC, ACKR3, EGF, TYR, GH2, NCOA1, RPS6KB1, SSTR2, SPN, RUNX2, ZNF791, MYCN, ENG, TP63,
SRY, NUTM1, AIP, CKMT2, CFAP54, CDKN1C, PTCH1, DVL1, FGF7, EIF3CL, IDH1, THY1, TNS2, FGF3, FGF10, SPRYD7, GPR101
